Pathway: transforming growth factor-beta superfamily mediated signaling pathway
Species: Rattus norvegicus
Database: Rat Genome Database Pathway Ontology annotations
Description: The TGF-beta superfamily of growth factors regulates a broad spectrum of processes such as angiogenesis, embryonic development, cell differentiation, proliferation and wound healing. Binding to two types of serine/threonine receptors and activation of Smad proteins is a common theme. However, ligand-receptor interaction and the identity of the activated Smad protein(s) appear to be member-specific.
Identifier: PW:0000329
Parent terms: is a growth factor signaling pathway
Child terms with annotated genes: transforming growth factor-beta signaling pathway (68); Bone morphogenetic proteins signaling pathway (44); activin signaling pathway (8); altered transforming growth factor-beta superfamily mediated signaling pathway (7)
Evidence codes: IEA electronic annotation

Genes annotated directly: IEA from KEGG (81):
Acvr1, Acvr1c, Acvr2a, Acvr2b, Amh, Amhr2, Bmp2, Bmp4, Bmp5, Bmp6, Bmp7, Bmp8a, Bmpr1a, Bmpr1b, Bmpr2, Cdkn2b, Chrd, Comp, Crebbp, Cul1, Dcn, E2f5, Ep300, Fst, Gdf5,
Gdf6, Gdf7, Id1, Id2, Id3, Id4, Ifng, Inhba, Inhbb, Inhbc, Inhbe, Lefty1, Lefty2, Ltbp1, Mapk1, Mapk3, Myc, Nodal, Nog, Pitx2, Ppp2ca, Ppp2cb, Ppp2r1a, Ppp2r1b, Rbl1,
Rbl2, Rbx1, Rhoa, Rhoal1, Rock1, Rock2, Rps6kb1, Rps6kb2, Skp1, Smad1, Smad2, Smad3, Smad4, Smad5, Smad6, Smad7, Smad9, Smurf2, Sp1, Tfdp1, Tgfb1, Tgfb2, Tgfb3, Tgfbr1, Tgfbr2,
Thbs1, Thbs2, Thbs4, Tnf, Zfyve16, Zfyve9

Further genes annotated to more specific terms (69):
Dact2, Runx2, Acvrl1, Smurf1, Bambi, Foxo3, Eif2a, Foxo4, Ocln, Tgfbrap1, Camk2a, Ahsg, Nedd4l, Xiap, Strap, Rnf111, Runx1, Sptbn1, Runx3, Map3k7, Ctdsp2, Slc39a13, Ywhae, Yap1, Ctdspl,
Skil, Sostdc1, Ppp1r15a, Tab2, Park7, Acvr1b, Foxh1, Pard6a, Grem1, Foxo1, A2m, Tsc2, Chrdl1, Wwp1, Axin1, Ccn2, Creb1, Ppp1ca, Stambp, Cer1, Sos1, Ski, Arrb2, Daxx, Ppm1a,
Itch, Nup214, Fkbp1a, Rgmb, Ctnnb1, Pml, Atf3, Rgma, Hjv, Grb2, Ppp2r2a, Gsk3b, Shc1, Cav1, Ctdsp1, Dynlrb1, Tab1, Tgfbr3, Pdpk1
